# SYT5

Organism: Homo sapiens
Source: Harmonizome dataset Pathway Commons Protein-Protein Interactions
Set type: interacting protein
Association: protein-protein associations from low-throughput or high-throughput protein-protein interaction data
Measurement: association by data aggregation

synaptotagmin V. Synaptotagmins, such as SYT5, are a family of type III membrane proteins characterized by cytoplasmic repeats related to protein kinase C (see MIM 176960) regulatory (C2) domains, which are thought to bind calcium. Synaptotagmins may act both as negative regulators of vesicle fusion, allowing fusion in the presence of calcium, and as calcium receptors or sensor molecules (summary by Hudson and Birnbaum, 1995 [PubMed 7597049]).[supplied by OMIM, Feb 2011] (NCBI Entrez Gene Database, 6861)

Genes (74):
ATP2B1, ATP2B2, ATP2B3, ATP2B4, CACNA1A, CACNA1B, CACNA1C, CACNA1D, CACNA1E, CACNA2D2, CACNA2D3, CACNB1, CACNB2, CACNB3, CACNB4, CACNG2, CACNG4, CATSPER1, CATSPER2, CATSPER3, CATSPER4, CATSPERB, CATSPERD, CATSPERG, CLIC2,
CNGA1, CNGB1, FKBP1B, GNAI1, GNAI2, HTR3A, HTR3B, HTR3C, HTR3D, ITPR1, ITPR2, ITPR3, MCOLN1, MCOLN2, MCOLN3, NSF, ORAI1, P2RX1, POLR2E, RAB1A, RYR1, RYR2, RYR3, SRI, STIM1,
SYT3, TPCN1, TPCN2, TRDN, TRPA1, TRPC1, TRPC3, TRPC4, TRPC4AP, TRPC5, TRPC6, TRPC7, TRPM1, TRPM2, TRPM3, TRPM6, TRPM7, TRPM8, TRPV1, TRPV2, TRPV3, TRPV4, TRPV5, TRPV6

Link: http://www.ncbi.nlm.nih.gov/gene/6861
